# congenital disorder of glycosylation

Organism: Caenorhabditis elegans
Source: Alliance of Genome Resources disease annotations
Evidence codes: IEA electronic annotation; IMP mutant phenotype

A carbohydrate metabolic disorder that involves deficient or defective glycosylation of a variety of tissue proteins and/or lipids.

Associated genes (8):
- agl-1 (Glycogen debranching enzyme): implicated, IMP PMID:23836288
- algn-1 (Chitobiosyldiphosphodolichol beta-mannosyltransferase): implicated via orthology, IEA based on ALG1 (Sce)
- algn-3 (dolichyl-P-Man:Man5GlcNAc2-PP-dolichol alpha-1,3-mannosyltransferase): implicated via orthology, IEA based on ALG3 (Sce)
- bre-4 (Beta-1,4-N-acetylgalactosaminyltransferase bre-4): implicated via orthology, IEA based on B4GALT1 (Hsa)
- F37B12.3 (ditrans,polycis-polyprenyl diphosphate synthase): implicated via orthology, IEA based on NUS1 (Sce)
- F52B11.2 (putative phosphomannomutase): implicated via orthology, IEA based on PMM2 (Hsa)
- ogt-1 (UDP-N-acetylglucosamine--peptide N-acetylglucosaminyltransferase;protein O-GlcNAc transferase): implicated via orthology, IEA based on Ogt (Mmu)
- vha-20 (Renin receptor-like C-terminal transmembrane spanning segment domain-containing protein): implicated via orthology, IEA based on ATP6AP2 (Dme)

Further genes annotated to more specific terms (57):
algn-11, algn-12, algn-13, algn-2, algn-5, algn-6, algn-7, algn-8, algn-9, C05C8.7, C42C1.19, cee-1, cogc-1, cogc-2, cogc-3, cogc-4, cogc-5, cogc-6, cogc-8, ctns-1, dolk-1, dpm-1, dpm-3, F09E5.11, F47B8.10,
gly-20, gly-4, mogs-1, mpdu-1, nstp-10, nstp-3, nstp-5, nstp-6, nstp-7, nstp-8, nstp-9, ostb-1, pgm-1, pyr-1, rfth-1, srdf-3, srf-3, stt-3, syx-5, T14B4.3, trap-4, uggt-1, uggt-2, ugtp-1, vha-19,
Y47D9A.1, Y54F10AL.1, ZC506.1, zipt-15, zipt-16, ZK632.4, ZK686.3

Identifier: DOID:5212
Synonyms: carbohydrate-deficient glycoprotein syndrome; carbohydrate-deficient glycoprotein syndromes; congenital disorders of glycosylation
Parent terms: is a physical disorder; is a carbohydrate metabolic disorder
Child terms with annotated genes: congenital disorder of glycosylation type I (26); congenital disorder of glycosylation type II (35); developmental and epileptic encephalopathy 50 (1); alacrima, achalasia, and impaired intellectual development syndrome (1)
